Organism: Homo sapiens
Source: Orphanet rare diseases and associated genes

Associated genes (2):
- FLNA (filamin A): disease-causing germline mutation(s) (gain of function), PMID:16596676 PMID:16835913 PMID:20301567
- MAP3K7 (mitogen-activated protein kinase kinase kinase 7): disease-causing germline mutation(s), PMID:27426733

Disease: Frontometaphyseal dysplasia
A rare multiple congenital anomalies/dysmorphic syndrome characterized by anomalous ossification and skeletal patterning of the axial and appendicular skeleton, facial dysmorphism and conductive and sensorineural hearing loss.
Identifier: ORPHA:1826
Parent terms: is a Cranial malformation; is a Otopalatodigital syndrome spectrum disorder; is a Multiple congenital anomalies/dysmorphic syndrome-intellectual disability; is a Genetic multiple congenital anomalies/dysmorphic syndrome-intellectual disability; is a Genetic cranial malformation
